Organism: Macaca mulatta
Source: Gene Ontology annotations
Aspect: biological process
Evidence codes: IBA biological aspect of ancestor; IEA electronic annotation; ISS sequence or structural similarity

Genes annotated directly (2):
- DSTYK (dual serine/threonine and tyrosine protein kinase): involved in, IBA; IEA; ISS
- HYAL2 (hyaluronidase 2): involved in, IEA; ISS

Genes annotated directly: involved in, IEA (12):
EGR3, ZFP36L2, DLL4, FGFR1, CCL5, ZFP36, NDNF, ZFP36L1, HYAL1, CXCL8, CD44, NR4A1

Further genes annotated to more specific terms (36):
FGFR3, NOG, CEP57, SHCBP1, FGF16, FGFRL1, FGF5, FGFR2, FGF2, FRS3, FGF21, FGF20, RAB14, FGF4, FGF22, FGF1, FGF8, KL, FGF23, FGF18, FGF19, FLRT3, CHRD, ZNF346, FGF10,
PTPN11, CXCL13, TRIM71, FRS2, FGF3, TBX2, FLRT1, FGF7, FGF9, FLRT2, FGF6

GO term: cellular response to fibroblast growth factor stimulus
Any process that results in a change in state or activity of a cell (in terms of movement, secretion, enzyme production, gene expression, etc.) as a result of an fibroblast growth factor stimulus.
Identifier: GO:0044344
Synonyms: cellular response to FGF stimulus
Parent terms: is a cellular response to growth factor stimulus; is a response to fibroblast growth factor
Child terms with annotated genes: fibroblast growth factor receptor signaling pathway (36); cell chemotaxis to fibroblast growth factor (1)
